Disease: autosomal dominant nonsyndromic deafness 77
Species: Caenorhabditis elegans
Database: Alliance of Genome Resources disease annotations
Description: An autosomal dominant nonsyndromic deafness that has material basis in heterozygous mutation in the ABCC1 gene on chromosome 16p13.11.
Identifier: DOID:0112168
Synonyms: ABCC1-RELATED CONDITION; autosomal dominant deafness 77; DFNA77; HEARING LOSS, AUTOSOMAL DOMINANT 77
Parent terms: is a autosomal dominant nonsyndromic deafness
Evidence codes: IEA electronic annotation

Associated genes (3):
- mrp-7 (Multidrug resistance protein mrp-7): implicated via orthology, IEA based on ABCC1 (Hsa)
- mrp-2 (ABC-type glutathione-S-conjugate transporter): implicated via orthology, IEA based on ABCC1 (Hsa)
- mrp-1 (ABC-type glutathione-S-conjugate transporter): implicated via orthology, IEA based on ABCC1 (Hsa)
